GO term: sphinganine metabolic process
Species: Canis lupus familiaris
Database: Gene Ontology annotations
Description: The chemical reactions and pathways involving sphinganine, D-erythro-2-amino-1,3-octadecanediol.
Identifier: GO:0006667
Synonyms: dihydrosphingosine metabolic process; dihydrosphingosine metabolism; sphinganine metabolism
Parent terms: is a diol metabolic process; is a sphingoid metabolic process
Aspect: biological process
Evidence codes: IEA electronic annotation

Genes annotated directly (1):
- DEGS2 (delta 4-desaturase, sphingolipid 2): involved in, IEA
